carboxylic acid transmembrane transporter activity
Drosophila melanogaster, Gene Ontology annotations

Enables the transfer of carboxylic acids from one side of a membrane to the other. Carboxylic acids are organic acids containing one or more carboxyl (COOH) groups or anions (COO-).

Identifier: GO:0046943
Parent terms: is a transmembrane transporter activity
Child terms with annotated genes: sulfur amino acid transmembrane transporter activity (2); beta-alanine transmembrane transporter activity (1); dicarboxylic acid transmembrane transporter activity (38); UDP-glucuronate transmembrane transporter activity (1); monocarboxylic acid transmembrane transporter activity (27); L-ascorbate:sodium symporter activity (1); tricarboxylic acid transmembrane transporter activity (5); aromatic amino acid transmembrane transporter activity (2); L-amino acid transmembrane transporter activity (50); gamma-aminobutyric acid transmembrane transporter activity (4); glycine transmembrane transporter activity (10); secondary active monocarboxylate transmembrane transporter activity (6); branched-chain amino acid transmembrane transporter activity (1); D-amino acid transmembrane transporter activity (1)
Aspect: molecular function
Evidence codes: IEA electronic annotation

Genes annotated directly (2):
- CG5254 (uncharacterized protein): enables, IEA
- CG9582 (uncharacterized protein): enables, IEA

Further genes annotated to more specific terms (115):
- Abcd1 (ATP binding cassette subfamily D member 1)
- Abcd3 (ATP binding cassette subfamily D member 3)
- acs (arcus)
- aralar1 (aralar1)
- Balat (Beta-alanine transporter)
- bdg (bedraggled)
- blot (bloated tubules)
- CG11155 (uncharacterized protein)
- CG1265 (uncharacterized protein)
- CG13384 (uncharacterized protein)
- CG13743 (uncharacterized protein)
- CG13784 (uncharacterized protein)
- CG13793 (uncharacterized protein)
- CG13794 (uncharacterized protein)
- CG13795 (uncharacterized protein)
- CG13796 (uncharacterized protein)
- CG13907 (uncharacterized protein)
- CG14195 (uncharacterized protein)
- CG14196 (uncharacterized protein)
- CG15279 (uncharacterized protein)
- CG1607 (uncharacterized protein)
- CG1628 (uncharacterized protein)
- CG16700 (uncharacterized protein)
- CG16736 (uncharacterized protein)
- CG1698 (uncharacterized protein)
- CG1907 (uncharacterized protein)
- CG30394 (uncharacterized protein)
- CG31904 (uncharacterized protein)
- CG32079 (uncharacterized protein)
- CG32081 (uncharacterized protein)
- CG32832 (uncharacterized protein)
- CG33296 (uncharacterized protein)
- CG33934 (uncharacterized protein)
- CG43066 (uncharacterized protein)
- CG43693 (uncharacterized protein)
- CG4476 (uncharacterized protein)
- CG4991 (uncharacterized protein)
- CG4995 (uncharacterized protein)
- CG5002 (uncharacterized protein)
- CG5404 (uncharacterized protein)
- CG5535 (uncharacterized protein)
- CG5646 (uncharacterized protein)
- CG5805 (uncharacterized protein)
- CG6293 (uncharacterized protein)
- CG6893 (uncharacterized protein)
- CG7255 (uncharacterized protein)
- CG7309 (uncharacterized protein)
- CG7888 (uncharacterized protein)
- CG8028 (uncharacterized protein)
- CG8034 (uncharacterized protein)
- CG8051 (uncharacterized protein)
- CG8389 (uncharacterized protein)
- CG8468 (uncharacterized protein)
- CG8785 (uncharacterized protein)
- CG8850 (uncharacterized protein)
- CG9396 (uncharacterized protein)
- CG9399 (uncharacterized protein)
- chk (chaski)
- clumsy (clumsy)
- Ctns (Cystinosin)
- Dic1 (Dicarboxylate carrier 1)
- Dic2 (Dicarboxylate carrier 2)
- Dic3 (Dicarboxylate carrier 3)
- dmGlut (Dietary and metabolic glutamate transporter)
- Eaat1 (Excitatory amino acid transporter 1)
- Eaat2 (Excitatory amino acid transporter 2)
- Ekar (Eye-enriched kainate receptor)
- Fatp1 (Fatty acid transport protein 1)
- Fatp2 (Fatty acid transport protein 2)
- Fatp3 (Fatty acid transport protein 3)
- frc (fringe connection)
- Gat (GABA transporter)
- gb (genderblind)
- GC1 (Glutamate Carrier 1)
- GC2 (Glutamate Carrier 2)
- GluRIA (Glutamate receptor IA)
- GluRIIA (Glutamate receptor IIA)
- GluRIIB (Glutamate receptor IIB)
- GluRIIC (Glutamate receptor IIC)
- GluRIID (Glutamate receptor IID)
- GluRIIE (Glutamate receptor IIE)
- GlyT (Glycine transporter)
- Grik (grik)
- hrm (hermes)
- Indy (I'm not dead yet)
- Indy-2 (I'm not dead yet 2)
- JhI-21 (Juvenile hormone Inducible-21)
- KaiR1D (Kainate-type ionotropic glutamate receptor subunit 1D)
- kar (karmoisin)
- List (Lithium-inducible SLC6 transporter)
- mah (mahogany)
- Mct1 (Monocarboxylate transporter 1)
- MFS9 (Major Facilitator Superfamily Transporter 9)
- mnd (minidiscs)
- Mpc1 (Mitochondrial pyruvate carrier)
- NAAT1 (Nutrient Amino Acid Transporter 1)
- Nmdar1 (NMDA receptor 1)
- Nmdar2 (NMDA receptor 2)
- Ntl (Neurotransmitter transporter-like)
- out (outsiders)
- path (pathetic)
- polyph (polyphemus)
- Prestin (prestin)
- sbm (sobremesa)
- sea (scheggia)
- Sfxn1-3 (Sideroflexin 1/3)
- Sfxn2 (Sideroflexin 2)
- slif (slimfast)
- Sln (Silnoon)
- tadr (torn and diminished rhabdomeres)
- Targ (Tarag)
- Ucp4A (Uncoupling protein 4A)
- VGAT (Vesicular GABA Transporter)
- VGlut (Vesicular glutamate transporter)
- w (white)
